monopolar actin cortical patch localization to either end
Schizosaccharomyces pombe, PomBase single-locus phenotype annotations

A physical cellular phenotype observed in the vegetative growth phase of the life cycle in which actin cortical patches are localized to only one end of a cell following cell division; patches may localize to either the old or the new end. A population of cells with this phenotype has a 1:1 mix of cells with actin patches at the old end and cells with patches at the new end.

Identifier: FYPO:0001398
Synonyms: monopolar actin cortical patch localisation to either end; monopolar actin cortical patch localization to either end during vegetative growth; monopolar actin patch localization to either end; monopolar F-actin patch localization to either end
Parent terms: is a monopolar actin cortical patch localization during vegetative growth

Genes whose perturbation gives this phenotype (2):
- pom1 (DYRK family cell polarity protein kinase Pom1): pom1-1 (unknown, Not assayed or wild type, microscopy) PMID:9573052
- cdc10 (DNA-binding transcription factor, MBF transcription factor complex subunit Cdc10): cdc10-129 (amino_acid_mutation, Not assayed or wild type, microscopy) PMID:9679144
